# adult fruitless pIP10 (male) neuron

Organism: Drosophila melanogaster
Source: FlyBase phenotype annotations (phenotypic class, or the anatomical structure affected)

Male-specific fruitless neuron with its soma in the medial posterior brain (von Phillipsborn et al., 2011). It extends neurites bilaterally innervating the periesophageal region and the lateral protocerebrum; one long process descends to the ventral nerve cord, where it extensively innervates the wing neuropil (von Phillipsborn et al., 2011). There is one of these cells per hemisphere and it is cholinergic (Lillvis et al., 2024). It is involved in pulse and sine song generation (von Phillipsborn et al., 2011; O'Sullivan et al., 2018; Lillvis et al., 2024).

Genes whose perturbation gives this phenotype (1):
- fru (fruitless): fru<F> PMID:24440391; fru<M> (ectopic, female) PMID:24440391

Identifier: FBbt:00110854
Synonyms: adult fruitless pIP10 neuron; fru-pIP10; pIP10 neuron
Parent terms: is a fruitless expressing neuron; is a adult descending neuron; is a male-specific neuron; is a adult cholinergic neuron; is a adult CNS neuron
